C1orf43 (Homo sapiens): relations recorded in curated interaction databases

C1orf43 interacts with ACVR1C (BioGRID) [PMID 33961781]; ADCY3 (BioGRID) [PMID 33961781]; ADCY8 (BioGRID) [PMID 33961781]; ADCY9 (BioGRID) [PMID 33961781]; APEX1 (BioGRID) [PMID 28986522]; BDKRB1 (IntAct/BioGRID) [PMID 28298427]; BLTP1 (BioGRID) [PMID 33961781]; BTNL3 (BioGRID) [PMID 33961781]; C3orf52 (BioGRID) [PMID 33961781]; CANX (IntAct/BioGRID) [PMID 29568061]; CCDC28A (BioGRID) [PMID 33961781]; CFTR (IntAct) [PMID 36012204]; CHRNA4 (BioGRID) [PMID 33961781]; CHRNA9 (IntAct/BioGRID) [PMID 26186194, 28514442, 33961781]; CHRNB1 (BioGRID) [PMID 33961781]; CHRND (IntAct/BioGRID) [PMID 28514442, 33961781]; CNGA3 (IntAct/BioGRID) [PMID 28514442, 33961781]; CNGA4 (BioGRID) [PMID 33961781]; CXCR4 (BioGRID) [PMID 33961781]; DERL1 (BioGRID) [PMID 34079125]; DNAJC25 (BioGRID) [PMID 33957083]; EMD (BioGRID) [PMID 34079125]; ENTREP1 (IntAct/BioGRID) [PMID 28514442, 33961781]; FAS (BioGRID) [PMID 34917906]; GDPD5 (IntAct/BioGRID) [PMID 28514442, 33961781].
C1orf43 interacts with HFE (BioGRID) [PMID 33961781]; HRAS (BioGRID) [PMID 30639242]; IL17RA (BioGRID) [PMID 33961781]; IL17RC (IntAct/BioGRID) [PMID 28514442, 33961781]; KCNA10 (IntAct/BioGRID) [PMID 28514442, 33961781]; KCNA2 (BioGRID) [PMID 33961781]; KCNA5 (IntAct/BioGRID) [PMID 28514442, 33961781]; KCNE3 (BioGRID) [PMID 33961781]; KCNJ6 (IntAct/BioGRID) [PMID 28514442, 33961781]; KCNS3 (IntAct/BioGRID) [PMID 28514442, 33961781]; LMBR1L (BioGRID) [PMID 31073040]; LRRTM1 (IntAct/BioGRID) [PMID 28514442, 33961781]; MARCHF4 (BioGRID) [PMID 33961781]; MOV10 (BioGRID) [PMID 22658674]; MRAP2 (IntAct/BioGRID) [PMID 28514442, 33961781]; NEURL4 (IntAct) [PMID 29426014]; NKAIN1 (BioGRID) [PMID 33961781]; NRSN1 (BioGRID) [PMID 33961781]; NXF1 (BioGRID) [PMID 22658674]; OR10H2 (BioGRID) [PMID 33961781]; OR1M1 (BioGRID) [PMID 33961781]; OTULINL (BioGRID) [PMID 31056421]; PANX1 (BioGRID) [PMID 34079125]; PCDHA3 (IntAct/BioGRID) [PMID 28514442]; PCDHA4 (IntAct/BioGRID) [PMID 28514442].
C1orf43 interacts with PCDHAC1 (IntAct/BioGRID) [PMID 28514442, 33961781]; PCDHB11 (IntAct/BioGRID) [PMID 28514442]; PCDHB7 (IntAct/BioGRID) [PMID 28514442, 33961781]; PCDHGA4 (BioGRID) [PMID 33961781]; PCDHGC4 (BioGRID) [PMID 33961781]; PDE3A (BioGRID) [PMID 33961781]; PDZD8 (BioGRID) [PMID 33961781]; PIGH (BioGRID) [PMID 33961781]; PTCH2 (BioGRID) [PMID 33961781]; PXMP2 (BioGRID) [PMID 34079125]; RNF4 (BioGRID) [PMID 29180619]; SCAP (BioGRID) [PMID 33961781]; SIDT2 (BioGRID) [PMID 33961781]; SLC25A31 (BioGRID) [PMID 33961781]; SLC39A4 (IntAct/BioGRID) [PMID 26186194, 28514442, 33961781]; SLC39A8 (IntAct/BioGRID) [PMID 28514442, 33961781]; SLC4A8 (IntAct/BioGRID) [PMID 28514442, 33961781]; SNX27 (BioGRID) [PMID 34315543]; ST7 (BioGRID) [PMID 29395067]; STX4 (BioGRID) [PMID 34079125]; SYNE3 (BioGRID) [PMID 34079125]; TEX264 (IntAct/BioGRID) [PMID 26186194, 28514442, 33961781]; TMEM9B (IntAct/BioGRID) [PMID 28514442, 33961781]; TPM2 (IntAct/BioGRID) [PMID 28514442]; TRPV3 (BioGRID) [PMID 33961781].
C1orf43 interacts with TTYH1 (BioGRID) [PMID 33961781]; ZDHHC12 (BioGRID) [PMID 33961781]; ZNRF4 (IntAct/BioGRID) [PMID 28514442, 33961781].